microRNA: cfa-miR-138b
Species: Canis lupus familiaris
Database: miRDB v6.0
Method: targets predicted by MirTarget, scored from 50 to 100; a score above 80 is most likely real

Predicted targets, score 80 to 90 (54):
ZFP36L2, PDIK1L, S1PR2, TRAM1, NPPC, RAB38, UNC5A, NSMF, FOXP4, TSR1, DESI2, GNG2, VSTM2L, PSD, CNOT8, KCNJ4, VEZF1, ILF3, TMTC4, DTX4, ZNF444, ZNF148, RIMS2, RARA, ELOF1,
RMND5A, DDX31, TMEM198, KDELR2, MTCL2, ANKRD1, ATP11C, EZH2, JOSD1, GASK1B, KBTBD4, RHBDD1, C32H4orf54, PPARD, ANKRD54, KRTAP13-2, PDE7B, SLC6A11, ZNF275, ILDR2, SLC35F1, SH2B3, LOC100686358, NEUROD1, LSM14A,
GSTCD, PRRT4, RELN, KLF11

Predicted targets, score 90 to 100 (17):
CLN5 RNF222 DHDDS ZNF385A KDM5D GTPBP1 HK1 LZTS3 RELA MTF2 THRB CLVS1 KMT5B TMOD2 HDAC10 LMAN1 ANK1

Transcript models since retired from RefSeq, score 80 or more (142):
- XM_005620030
- XM_014115217
- XM_014121942
- XM_005627854
- XM_014118566
- XM_005642434
- XM_014111095
- XM_005632416
- XM_014120060
- XM_005628691
- XM_014111096
- XM_014115221
- XM_545140
- XM_014118561
- XM_014115218
- XM_014118564
- XM_005635763
- XM_005630115
- XM_538813
- XM_014121127
- XM_014118559
- XM_539497
- XM_014118570
- XM_014121126
- XM_014108544
- XM_014122154
- XM_014114761
- XM_014118562
- XM_005629512
- XM_014118567
- XM_014109920
- XM_005636741
- XM_005635761
- XM_539997
- XM_014116683
- XM_531734
- XM_014120058
- XM_014120052
- XM_005628690
- XM_014122150
- XM_014120059
- XM_005621915
- XM_849744
- XM_005624759
- XM_014109166
- XM_014118558
- XM_014119128
- XM_014120759
- XM_014118573
- XM_014114518
- XM_014121941
- XM_014107230
- XM_005618655
- XM_014116973
- XM_014115223
- XM_005621010
- XM_014121159
- XM_005637664
- XM_005628692
- XM_014118563
- XM_014106957
- XM_014115219
- XM_014112997
- XM_014116681
- XM_005639587
- XM_005637665
- XM_005641994
- XM_005620883
- XM_005616760
- XM_846431
- XM_014116974
- XM_014118897
- XM_014120054
- XM_005624337
- XM_845041
- XM_014117258
- XM_014115220
- XM_014122152
- XM_005635765
- XM_014111098
- XM_014108542
- XM_014115688
- XM_538557
- XM_014108543
- XM_014118568
- XM_014114432
- XM_014115222
- XM_014120056
- XM_014120049
- XM_014122151
- XM_014121158
- XM_005625880
- XM_541839
- XM_005641885
- XM_005624336
- XM_540336
- XM_014111094
- XM_014118569
- XM_014116977
- XM_014116975
- XM_014108546
- XM_005627769
- XM_014120055
- XM_545481
- XM_014108545
- XM_014118572
- XM_003638770
- XM_014116980
- XM_014120050
- XM_014116976
- XM_005625873
- XM_005628673
- XM_005627846
- XM_014118574
- XM_014120053
- XM_005624338
- XM_005627848
- XM_014111097
- XM_014117962
- XM_005625872
- XM_014120057
- XM_005618657
- XM_014107231
- XM_005624339
- XM_005620029
- XM_005627859
- XM_014118571
- XM_014120051
- XM_005636740
- XM_848224
- XM_014118560
- XM_005629419
- XM_005621914
- XM_003639218
- XM_014117111
- XM_014116684
- XM_014117261
- XM_005627853
- XM_005636806
- XM_539700
- XM_014112998
- XM_005622602
